Organism: Homo sapiens
Source: miEAA, miRWalk GO mature

microRNAs (51):
- hsa-miR-1301-3p
- hsa-miR-16-5p
- hsa-miR-26b-5p
- hsa-miR-30c-5p
- hsa-miR-615-3p
- hsa-miR-221-3p
- hsa-miR-140-5p
- hsa-miR-92a-3p
- hsa-miR-17-3p
- hsa-miR-15a-5p
- hsa-miR-205-5p
- hsa-miR-335-5p
- hsa-miR-296-3p
- hsa-miR-181b-5p
- hsa-miR-200c-3p
- hsa-miR-9-5p
- hsa-miR-744-5p
- hsa-miR-30a-3p
- hsa-miR-194-5p
- hsa-miR-98-5p
- hsa-miR-25-3p
- hsa-miR-378a-5p
- hsa-miR-150-5p
- hsa-miR-193b-3p
- hsa-let-7a-5p
- hsa-miR-141-3p
- hsa-miR-374a-5p
- hsa-miR-96-5p
- hsa-let-7b-5p
- hsa-miR-124-3p
- hsa-miR-26a-5p
- hsa-miR-222-3p
- hsa-miR-877-5p
- hsa-miR-18a-3p
- hsa-miR-200b-3p
- hsa-miR-149-5p
- hsa-miR-502-3p
- hsa-miR-671-5p
- hsa-miR-326
- hsa-miR-181d-5p
- hsa-miR-23b-3p
- hsa-miR-125b-5p
- hsa-miR-484
- hsa-miR-24-3p
- hsa-miR-182-5p
- hsa-miR-324-3p
- hsa-miR-10a-5p
- hsa-miR-429
- hsa-miR-877-3p
- hsa-miR-331-3p
- hsa-miR-130b-5p

microRNA set: GO0042975 peroxisome proliferator activated receptor binding
